Organism: Homo sapiens
Source: MSigDB 2026.2.Hs, GO biological process

Members (852):
FES, C1QTNF3, IRS2, NRXN2, FCER1A, NNAT, PRKCB, VAMP7, VEGFC, SCN11A, TACR1, SNAP47, NPY5R, SLC17A3, IL12A, STEAP2, SIRT3, NIBAN2, PCLO, TSPAN18, SYNGR1, CALM3, CLSTN3, TREM2, MIR199B,
IL13, DISP1, MIR29B1, GNAI1, KLRF2, KCNE5, ALDOA, DOC2B, SPI1, CAMP, SNAP23, SYTL1, SYN3, OTOF, CTAGE9, P2RX4, CTAGE6, CACNA2D1, STXBP5, RAB40A, CACNA1B, ATP13A2, SCT, STX4, SNX19,
RAP1BL, TSPO, TFR2, RAB3B, MIR133A1, FGF10, F2RL1, IL10RA, AGTR1, IL6ST, SEPTIN5, DNM1L, SERGEF, MAFA, UNC13D, SYP, PRKCG, DLG1, PDCD6IP, GRM4, SRI, SLC38A5, IGHE, SOX4, CSPG5,
EXOC6B, SYT6, TSG101, LIN7B, WASH3P, TUNAR, VAMP2, STX1A, RIMS3, SLC67A1, ATP7B, ABCC4, MIR19A, CHRNB2, ADCYAP1, KCNH2, IDH2, RAB37, PIM1, WASHC1, AP1S1, INHA, KCNIP1, WASHC3, INHBB,
RAB25, MICU3, GOLPH3, PRSS12, NAGPA, SYT10, CD33, PPID, LGALS9, PDE8B, NOTCH1, SLC38A3, SDF4, STX2, MEF2C, PAX8, GAB2, PASK, MIA3, RAB31, DYNLL1, PPP3CA, HTR2A, TLR2, CBARP,
RFX6, SLC22A2, SLC30A10, CD2AP, IER3IP1, ERP29, ACSL4, SV2B, ANK1, SNPH, NR4A3, PPY, MIR34B, PDPK1, RAB11FIP1, ARRB1, CCL5, CCL8, SLC18A3, ATP4A, TMED10, VAMP1, CKLF, PCSK5, ADRA2B,
KCNK5, STXBP5L, SCAMP5, SLC30A8, SMPD3, ABCA3, WWP2, SNX4, SURF4, C2CD2L, CLASP1, NOS2, BGLAP, EXOC3L4, STX11, PICK1, GNRHR, DRD4, RAB44, RAB11FIP5, CTAGE4, NTSR1, SAR1B, RALA, LILRB1,
KCNT2, GIPC1, SYT3, GHSR, APBB3, UNC13C, GPX5, SDCBP, UNC13A, ACHE, SMCR8, FXYD5, RAB7A, CLTRN, FXYD2, GCK, FGF20, INS, ENSA, NAPA, GCG, PER2, FFAR4, RAPGEF4, MCTP1,
SYN2, CCL3, HRH3, CRHBP, RAC2, NKD2, SYTL5, ADAM17, NPFF, MIR129-1, BMP2, FOXO1, SLC24A4, P3H1, ZP3, SLC30A1, SLC1A5, IRS1, MIR133B, ANKRD1, XPR1, FGA, RIC1, CREB3L1, PLEK,
ATP1A3, RAB21, FCGR2B, ARFGAP3, LIN7A, NADK, TMEM163, ATP1A2, EXOC5, CHRNA6, ATP2B3, PRKACB, CPLX2, CRHR2, RAB3D, TMEM167B, PNKD, PPP3CB, CTAGE15, STXBP4, ABCB11, SLC30A2, CEACAM1, UNC13B, NLGN1,
LIF, SYNGR4, TNF, PCK2, KCNK2, BLK, MYB, UQCC2, SCAMP1, ABCB1, SLC47A2, SNAPIN, TNFRSF1B, PDIA4, ABCA12, CCR2, SYTL3, DNAJC5, ARL4D, GPER1, SSTR5, ATP1B2, MIR9-1, SVBP, PDZD11,
VAMP3, SLC29A4, LAMP1, CRY1, RAB13, P2RY1, PPFIA3, NR1H3, WDR41, AGT, MYH10, RUFY4, NFKBIZ, CD300A, GPLD1, CHRNA4, OPRK1, IL1RAPL1, KCNE2, RBP4, RAB40AL, KISS1R, EFNA5, SPHK2, RAPGEF3,
STXBP6, SYT12, NEUROD1, NAPB, FGF23, RAB11FIP3, SEPTIN4, DRD2, SRRM3, IL12B, FFAR3, KLRC2, FURIN, ARFGEF1, MIA2, NECAB3, DTNBP1, NPVF, IL1B, HTR2C, TRPM5, SYT4, HFE, RETN, SNCAIP,
MILR1, GNAS, SLC12A2, KCNK16, SPP1, MYH9, FFAR1, RGCC, RIMS4, MIR326, BMP6, CAVIN1, RAB11A, RAB10, HYAL3, FAM3B, ECRG4, SELENOT, SEL1L, CLASP2, JAK2, KCND3, SYT13, SDC4, OSBP,
PLA2G1B, PTPRN2, GDNF, ADAM8, HCRT, RAB3C, PRKCA, EXOC1, RIMBP2, MRGPRE, GRM7, TFAP2B, TARDBP, DNAJC1, CD160, TNFSF11, BAIAP3, TAC1, GATA1, ITGAM, ABCC1, ATP2B1, NR1D1, ADORA3, ADORA2A,
SYTL4, GRP, VPS4B, WNK4, KCNJ11, DAB2, VPS18, PIM3, IL10, HCK, RHBDF2, ITSN1, MIR21, SYNJ1, ZP4, CALM1, MIR185, KCNE4, BTK, SYT9, ARF6, OXCT1, EQTN, MIR508, EXOC4,
MIR495, FBXO45, ILDR1, TGFB1, ANXA1, CPLX4, ORAI1, RHBDF1, RASEF, EDNRB, TM7SF3, KRT20, OLFM2, ADORA1, FXYD4, KMO, SYTL2, SCAMP3, TPCN2, SOX11, MIR766, PDZK1, CACNG4, S100A10, TLR4,
RAB27A, NLGN2, STXBP1, MTTP, NKX3-1, TACR3, DPH3, SLC4A4, RAB40B, MYOF, PPARG, PRKACG, ATP12A, GNAI2, PARK7, LRRC8A, SLC9A1, MON1A, KCNQ1, ISL1, ANXA3, TMEM181, APOE, TMEM167A, POMC,
OXT, KCNMB4, NLRP5, NMU, NPY, SYT5, RAP1B, SLC4A8, RAP1A, CPLX1, HNF4A, CGA, GOLPH3L, GNAO1, RAB8A, BRSK1, GATA2, UCP2, RAB9A, CANX, TOR2A, KLF7, TCF7L2, WASH6P, RGS9,
ZBED6, TNFRSF11A, SLC8A1, RIMS1, FGF7, ADCY5, ABCC2, GIP, SYT1, CD84, SLC8B1, COPS5, ATP1B3, CCR1, TRAPPC11, SYCN, IGF1, HMGCR, TBX3, EXOC3, PDX1, HTR1B, MIR451A, SLC25A22, SEPTIN1,
SLC18A2, CCKAR, NCKAP1L, RAB3A, CPT1A, KCNA5, PNOC, ABCC5, RAB27B, SLC16A1, MIR146A, YWHAE, ABCG1, REST, CPLX3, EXOC3L1, P2RX1, PSMD9, BICD1, NR1H4, ATP1A4, S100A13, SYK, MIR873, G6PC2,
ADRA2C, ABCG2, VPS35, RFX3, FOXD1, SV2A, ITGB2, SLC32A1, VAMP8, RIMS2, VIP, HTR1A, HGS, AP2B1, SIRT6, SLC44A4, MC5R, MCTP2, BEST1, BSG, FOXA2, SLC35G1, SYT15, SLC47A1, LGI3,
APOLD1, AACS, CAMK2G, ADRA2A, SYT17, CRY2, DYSF, AVP, GGCX, AVPR1A, SCRN1, EPHA5, TVP23A, IL1A, KCNE1, GALR1, FMR1, CTAGE1, KCNK1, ADTRP, FFAR2, EDN1, ABCC8, KIT, RAB11B,
STX19, OSM, PRKACA, EPCIP, NKX6-1, HAMP, MRGPRX2, GLUD1, CHMP2A, MIR93, ARFGEF2, ANXA2, ABCA1, FXYD6, AP1M2, KCNK18, CARTPT, JAGN1, KISS1, SLC15A2, CBL, ANO6, WLS, TMEM258, CHRNB4,
SLC40A1, ALOX5, AP1G1, PIK3C2A, RAB1A, GHRL, HLA-DRB1, OPRM1, STEAP3, LRRK2, SLC2A2, SAA1, LYN, FGB, RPH3AL, TRPM4, FGG, NSF, PLA2G10, RAB8B, TMEM79, RAB2B, TNFAIP2, CADPS, UCN,
RPH3A, TNFRSF1A, PRF1, CD200, BRSK2, DRD3, CHRNA3, SLC8A2, STX3, ARFIP1, CPLANE2, SLC6A4, PPARD, SLC38A2, SNCG, STXBP2, PTPRN, SCAMP4, PLA2G3, FERRY3, RAB33B, ATP1A1, OSBPL2, HEPH, VPS4A,
PCSK6, RASL10B, WIPF3, KCNA2, NMB, CALM2, STAM, TANGO6, RAB5A, CHD7, TRPA1, RAB12, NKG7, CADPS2, SYN1, MIR186, DVL1, RSAD2, CACNB4, ADGRE2, CD38, F2R, CD177, PDE1C, CLOCK,
NEGR1, SDC1, CDK5, TACR2, GSDMD, SCAMP2, FER1L5, PIP5K1C, PPIA, PIK3CD, CRLF1, RAB26, TVP23B, EXPH5, TVP23C, CHGA, FXYD7, IL6R, PRICKLE1, SYNGR2, GPR151, FRMD4A, GPRC6A, RAB3GAP1, MYO18A,
CYP19A1, SACM1L, ADAM9, UCN3, SV2C, HAP1, BMAL1, SLC9B2, MIR19B1, HLA-F, TSPOAP1, EIPR1, STX1B, SYT8, MCU, CCN3, CASR, EDN3, RAB40C, CAPN10, CLNK, GDF9, PIK3CG, KCNK9, CELA2A,
CRHR1, PRRT2, HNF1B, SNAP25, GHRH, MTNR1B, EXOC8, MIR199A1, FAM3D, PKD1, SNCA, IFNG, FSHB, TGFB3, CAMK2A, EXOC2, EXOC7, FGR, ANG, RAC1, OSCP1, ATP1B1, TYRO3, HNF1A, PREPL,
GNAQ, FBXL20, FXYD3, RALBP1, GRK2, GIPR, GHRHR, FCER1G, IL6, POFUT3, NEDD4, STX17, FSHR, HADH, PRKD1, SIRT4, BMP8A, PRKN, ATP9A, SYBU, HPS6, FXYD1, SYT11, PLA2G6, NEDD4L,
SLC8A3, GJA1, SCIN, GRM2, TANGO2, KCNIP2, PORCN, CXCL12, POFUT4, CYB5R4, FCGR3A, CDK16, SYT2, PPFIA2, GPR158, MIDN, C9orf72, SLC27A1, CRH, ARL8B, RAB11FIP2, NR0B2, RAB15, MLXIPL, BAD,
KCNE3, CORO1A, SNF8, USE1, MIR1-1, STXBP3, PTPN23, ADCY8, EXOC6, CTAGE8, ABAT, KCNB1, GAL, C1QTNF1, INHBA, BLOC1S6, CASK, SCG5, MICAL1, AP1B1, EFR3A, GPR15LG, DOC2A, SCG2, MIF,
SNAP29, RCN3, AIMP1, GNAZ, LEP, SYNGR3, GABBR1, LIN7C, MIR30C1, APBB1, HCAR2, EXOC3L2, SYT7, TGFB2, WNT7A, TPH1, NPPA, ATP4B, CYP51A1, NRXN1, MYRIP, GRM5, OR51E2, LTBP2, FXYD6P3,
TRPV6, IL11

Set: GOBP_EXPORT_FROM_CELL
export from cell
Exact source: GO:0140352
